# Axonal spheroids

Organism: Homo sapiens
Source: Human Phenotype Ontology gene annotations

During neurodegeneration, bubble-like swellings form along the length of the axon, a primary and early effect of dynamic axonal deformation. These varicosities, spheroids, or swellings have been described as beads on a string and branches bearing fruit, and they frequently appear on degenerating axons.

Genes with this phenotype in their diseases (1):
- UNC13A (unc-13 homolog A): neurodevelopmental disorder with hypotonia, epilepsy, and absent speech (OMIM:621455, 1/1)

Identifier: HP:6000717
Parent terms: is a Abnormal neuron morphology
